Relations of Homo sapiens HS3ST5 in MSigDB transcription factor motif sets, through Pathway Commons

HS3ST5 has its expression controlled by CEBPG; FOXA1; FOXO4; GATA1; GATA6; MECOM; MEF2A; POU3F2; ZHX2.